# TGIF2LY (TGFB induced factor homeobox 2 like Y-linked)

Organism: Homo sapiens
Source: ChEA3 tissue library, innate immunity
Content: genes co-expressed with the factor in samples of this tissue

Co-expressed genes (300):
RP11-45H22.2, ABHD17AP8, NDUFA5P8, HMGA1P7, RP1-300I2.3, CTC-360J11.5, RP11-657G5.2, IGKV1-35, HSFY5P, RAB11AP2, IGKV2-19, CT47A10, CT47A2, CT47A3, CT47A4, CT47A5, CT47A8, CT47A9, DEFB112, RP11-359P18.2, RP5-1021I20.7, RP11-413N13.1, RP11-359P18.8, RP11-107P7.2, RPL7AP13,
MTND4LP19, RP11-324E6.4, RP6-166C19.12, RP6-166C19.13, RP6-166C19.15, RP6-166C19.19, RP6-166C19.21, ZNF519P2, MTCYBP6, AC068287.1, LL22NC03-23C6.15, MTND4LP16, RP11-666A1.7, RP11-993B23.1, ABC12-47043100G14.2, AC005042.1, AC005176.1, AC006499.9, AC007322.5, AC008622.1, AC008641.1, AC009121.1, AC009947.5, AC010086.5, AC010141.8,
AC010518.2, AC011380.1, AC012363.1, AC015818.6, AC016734.1, AC017019.1, AC018902.1, AC022210.1, AC026449.1, AC055866.1, AC069499.1, AC073130.2, AC087499.8, AC091304.1, AC098784.1, AC104581.1, AC105009.1, AC126407.1, AC137675.1, AL049872.1, AL135842.1, AL138751.1, AL158839.1, AL356135.1, AP001506.1,
AP001888.1, BPY2DP, BRK1P2, BTG4P1, CDY11P, CDY19P, CDY8P, CH17-184J24.2, CH17-184J24.3, CH17-184J24.4, CH17-184J24.5, CH17-220P3.1, CH17-220P3.2, CH17-220P3.3, COX6B1P7, CR759815.1, CR847794.1, CT476828.1, CT476828.10, CT476828.12, CT476828.13, CT476828.14, CT476828.15, CT476828.16, CT476828.17,
CT476828.18, CT476828.19, CT476828.2, CT476828.23, CT476828.24, CT476828.25, CT476828.3, CT476828.4, CT476828.6, CT476828.7, CT476828.8, CT476828.9, CTD-2026D23.1, CTD-2031P19.4, CYP3A137P, CYP4A43P, DUX4L1, DUX4L2, DUX4L3, DUX4L5, DUX4L6, FAM197Y1P, FCF1P9, GPM6BP1, GPM6BP2,
GPM6BP3, GU182339.6, GU182343.5, GU182353.5, GU182354.3, GU182354.5, GU182355.5, GU182358.3, HSFY6P, HSFY7P, HSFY8P, IGHD1-1, IGHD1-14, IGHD1-20, IGHD1-26, IGHD1-7, IGHD1OR15-1A, IGHD1OR15-1B, IGHD2-21, IGHD3OR15-3A, IGHD3OR15-3B, IGHD4-11, IGHD4-17, IGHD4-23, IGHD4-4,
IGHD4OR15-4A, IGHD4OR15-4B, IGHD5-12, IGHD5-18, IGHD5-24, IGHD5-5, IGHD5OR15-5A, IGHD5OR15-5B, IGHD6-13, IGHD6-19, IGHD6-25, IGHD6-6, IGHD7-27, IGHV1OR16-2, IGHVII-15-1, IGHVII-40-1, IGHVII-53-1, IGHVII-67-1, IGHVIII-22-2, IGHVIII-25-1, IGHVIII-26-1, IGHVIII-5-1, IGKV2-36, KRTAP19-11P, KRTAP5-14P,
KRTAP9-10P, KRTAP9-11P, LA16C-60G3.5, MICG, MTCO1P35, MTND1P12, NMTRS-TGA3-1, OR2U2P, OR8I4P, PLA2G12AP2, PRAMEF28P, RAB9AP5, RP1-138A5.2, RP1-232L24.5, RP1-37N7.7, RP1-52J10.9, RP1-60G11.1, RP1-66C13.2, RP1-85D24.4, RP1-91N13.1, RP11-1236K1.11, RP11-139F9.1, RP11-1437A8.7, RP11-143N13.3, RP11-144A16.5,
RP11-145M9.2, RP11-147B8.3, RP11-157B13.10, RP11-167H9.1, RP11-175M2.1, RP11-17E15.1, RP11-1J4.1, RP11-23E10.5, RP11-23E10.7, RP11-244B22.7, RP11-248E9.1, RP11-248E9.4, RP11-279O22.1, RP11-284H12.1, RP11-289I10.3, RP11-295P22.3, RP11-303G3.10, RP11-309H21.4, RP11-324E6.8, RP11-32B5.4, RP11-356K22.1, RP11-370P15.1, RP11-373F14.1, RP11-386D6.3, RP11-390C19.1,
RP11-395E19.5, RP11-432M8.4, RP11-441G8.1, RP11-453N3.7, RP11-467N20.11, RP11-467N20.6, RP11-467N20.8, RP11-468N14.3, RP11-468N14.8, RP11-483E23.12, RP11-529J17.5, RP11-536C10.17, RP11-536C10.22, RP11-536P16.11, RP11-536P16.3, RP11-539E17.3, RP11-552E4.4, RP11-552J9.13, RP11-564H18.1, RP11-573C10.1, RP11-575N15.1, RP11-586K12.5, RP11-586K12.7, RP11-686N4.1, RP11-726G23.6,
RP11-762J3.1, RP11-790L1.3, RP11-89M20.1, RP13-177J6.1, RP13-177J6.2, RP3-433G13.1, RP4-608O15.3, RP4-655C5.7, RP4-813F11.3, RP5-1174J21.1, RP5-905H7.6, RP6-14C6.3, RP6-166C19.16, RP6-166C19.17, RP6-166C19.18, RP6-166C19.20, RP6-166C19.23, RPL37P21, RPL41P1, RPL41P5, RPS28P8, RPS29P28, ELOCP10, ELOCP15, ELOCP34,
ELOCP4, ELOCP8, TEX28P1, TEX28P2, TRBD1, TRBV8-1, TRDD1, TRDD2, TRDD3, TRIM60P10Y, TRIM60P8Y, TSPY16P, TSPY18P, TSPY19P, TSPY21P, TSPY24P, TSPY7P, USP9YP18, USP9YP22, USP9YP24, USP9YP5, USP9YP8, WI2-1043J20.1, YWHAEP2, ZNF736P2Y
